# Constitutional symptom

Organism: Homo sapiens
Source: Human Phenotype Ontology gene annotations
Further genes annotated only to more specific terms: 1343

A symptom or manifestation indicating a systemic or general effect of a disease and that may affect the general well-being or status of an individual.

Genes with this phenotype in their diseases (9):
- CBL (Cbl proto-oncogene): Aggressive systemic mastocytosis (ORPHA:98850, frequent)
- RUNX1 (RUNX family transcription factor 1): Aggressive systemic mastocytosis (ORPHA:98850, frequent)
- JAK2 (Janus kinase 2): Primary myelofibrosis (ORPHA:824, frequent)
- ASXL1 (ASXL transcriptional regulator 1): Aggressive systemic mastocytosis (ORPHA:98850, frequent)
- BAP1 (BRCA1 associated deubiquitinase 1): Pleural mesothelioma (ORPHA:50251, frequent)
- TET2 (tet methylcytosine dioxygenase 2): Aggressive systemic mastocytosis (ORPHA:98850, frequent); Primary myelofibrosis (ORPHA:824, frequent)
- CALR (calreticulin): Primary myelofibrosis (ORPHA:824, frequent)
- SRSF2 (serine and arginine rich splicing factor 2): Aggressive systemic mastocytosis (ORPHA:98850, frequent)
- MPL (MPL proto-oncogene, thrombopoietin receptor): Primary myelofibrosis (ORPHA:824, frequent)

Identifier: HP:0025142
Parent terms: is a Phenotypic abnormality
Child terms with annotated genes: Sudden death (124); Exercise intolerance (180); Fatigue (523); Pain (897); Chills (21); Shivering (6); Asthenia (27); Night sweats (21); Impairment of activities of daily living (205); Hot flashes (1); Chest tightness (4); Body ache (1); Diminished health-related quality of life (11); Malaise (48); Coldness (8); Recurrent singultus (3); Gangrene (46); Halitosis (6); Body odor (6)
